Transcription factor: ZIC1 (Zic family zinc finger 1)
Species: Homo sapiens
Database: ChEA3 tissue library, lymphatic
Content: genes co-expressed with the factor in samples of this tissue

Co-expressed genes (300):
MYL9, ZIC4, TAGLN, TCEAL1, LNP1, RP11-399E6.2, HOXC10, ACTA2, FXYD1, HAPLN2, HSPB2-C11orf52, PLA2G5, TMEM100, P2RX6P, SMIM10, PPP1R14A, SGCA, PPDPFL, SCRG1, SELENOM, SH3BGR, OSR2, RPL9P31, DSTN, TCEAL7,
NXPH3, CTD-2213F21.1, MGST3, HSPB3, TMEM35A, GSTA3, HSPB2, SBSPON, FABP3, RP11-345J13.1, PWWP3B, KARS1P2, TMOD1, CTC-232H10.1, MORN5, NRN1, CCN5, RP11-407P2.1, MRPL33, GSC, RASL12, PLN, COPZ2, CASQ2, RAB9B,
SELENOW, AC018738.2, PHYHIP, RPL23AP48, NDUFS4, AGTR1, RSPO3, NDN, DBNDD2, RERG, PLAAT1, CZIB, APCDD1, IL17B, RPE65, TPM2, TCEAL4, KCNMB1, PCP4L1, RP11-10G12.1, ESD, DES, CSRP1, TCEAL3, TENT5B,
RPS8P10, CKMT2, RXRG, C1QTNF2, AC003682.17, CNN1, MFAP4, C1orf54, RP1-278E11.3, HRCT1, PEBP4, HERC2P9, ANGPTL1, MUSTN1, PDLIM3, HIGD1AP11, COXFA4, CETN2, VEGFD, COX7A1, CRYAB, SMARCD3, DAB1, HOXC9, DCAF12L2,
NENF, LHFPL6, MTCYBP22, GDF3, NMNAT2, RPL9P28, ARL2, MSTN, LDAF1, GINM1, CFL2, GSTM3, RIIAD1, HTR3C, MYL6, HMGN2P19, HSPB7, PRELP, HEY2, TBX5, FMOD, SNCG, CKB, CTD-3131K8.1, LMO3,
CTSK, PNCK, SMOC2, MANBAL, MXRA8, PDZRN4, RRAD, RP11-834C11.12, GLT8D2, EDIL3, RP11-481H12.1, CRTAP, CTD-2033D24.2, RPL9, PCDHB7, ANGPTL5, SLC25A4, ENTREP1, FUNDC2, PDGFC, IRX2-DT, ANKRD29, DNAJB5, BAG2, SNCAIP,
ATP5PO, TPPP3, OXGR1, MLF1, PDE1A, BTC, FAM180B, GSTM5, PLCXD3, CLEC3B, RP11-310K10.1, APOD, CPE, SOX15, LGALS3, IGFBP6, PTCHD3, PDGFRL, LDOC1, RP11-64K12.1, NDUFS5, CAP2, MAOB, NEXN, PLA2G4A,
SOD3, RP11-145O15.2, SGCE, RAMP3, TMEM14C, SCN3B, MXRA7, OLFML3, FAM229B, ACKR4, ATP1A2, NDUFB9, ATRAID, SFRP1, RP11-309L24.6, RND2, SLC66A1LP, CSDC2, DNAJC5G, DNAJC18, HOXC6, XG, PCDHB4, TCEAL2, RPL12P48,
RP11-118H4.1, IL33, FHL2, RP11-136C24.3, RASL11A, EN1, MTCYBP18, RAMP2, MOCS2, PRKAG2, LMOD1, LYRM9, ADH5, NIPSNAP2, TGFB1I1, OLFML1, S100A13, RPL31P57, LRRC70, RP11-134K1.2, SMIM19, MSRB3, TUBAL3, FAXDC2, IFT52,
NPTN, SCNN1B, BMERB1, CDK15, ATP5ME, IFNA22P, TPM1, SH3BGRL, RNF180, RIPPLY2, RBPMS, RWDD1, RRAS, CCDC3, PGM5, COPS9, LYRM1, BCHE, MRGPRF, OTC, NECAB1, POLE4, RPL24P8, ATP5PF, RP11-483K5.2,
RBM24, CFD, SBDS, PLAC9, RPL24P7, ARLN, LRRC3B, CCL15-CCL14, SMTN, ECRG4, CYP4X1, HAND2, RAPGEF4, MICOS13, ADIRF, HLF, TOMM7, OGN, NDNF, SCARA3, LAPTM4A, CSGALNACT1, GPC3, MYLK, FOXP2,
TMEM252, ZSCAN4, CPQ, ERLEC1, TRIM54, TMEM47, ZFAND1, ECM2, GALNT15, LEFTY2, ACTG2, GDF6, PDGFD, CXCL2, CDC37L1, GLRB, ITGB1BP1, RPS3AP15, C1GALT1C1L, GALNT13, ITGB4, KRABD1, NTN1, MTFR1L, TRPC4
